Organism: Homo sapiens
Source: Enrichr library Virus-Host PPI P-HIPSTer 2020
Set type: human proteins that interact, or are predicted to interact, with a virus or viral protein
Resource: http://phipster.org/

Genes (46):
ABL1, AP2A1, APP, ATM, BAG3, BRCA1, CALR, CBX5, CD8A, CSNK2A1, CTNNB1, CUL1, CUL3, EGFR, ELAVL1, EP300, ESR1, FN1, GRB2, HSP90AA1, HSP90AB1, LILRB1, NPM1, PFAS, PLEC,
PRSS1, SFN, SQSTM1, SRC, STAT1, STAT3, SUMO2, TAP2, TERF1, TERF2, TP53, TRAF2, TRIB3, VCAM1, VCP, YWHAB, YWHAE, YWHAG, YWHAH, YWHAQ, YWHAZ

Set: Norovirus GII/Hu/TW/2012/GII.Pe_GII.4_Sydney2012/Taipei/106 full_polyprotein 1..1699
